Organism: Rattus norvegicus
Source: Gene Ontology annotations
Aspect: biological process
Evidence codes: ISO sequence orthology; ISS sequence or structural similarity

Genes annotated directly (1):
- Nudt21 (nudix hydrolase 21): involved in, ISS; ISO

GO term: positive regulation of pro-B cell differentiation
Any process that activates or increases the frequency, rate or extent of pro-B cell differentiation.
Identifier: GO:2000975
Synonyms: positive regulation of pro-B lymphocyte differentiation
Parent terms: is a positive regulation of lymphoid progenitor cell differentiation; is a regulation of pro-B cell differentiation
Regulates: positively regulates pro-B cell differentiation
